Organism: Homo sapiens
Source: Harmonizome dataset GO Biological Process Annotations 2015
Set type: biological process

Genes (346):
WFDC13 TFAP2B APCS ARFGEF3 CSRNP2 ARRB1 DHCR24 PSMF1 COL6A3 USP47 CST5 ANGPTL3 HMSD TNNT2 BCL2L12 PPP1R26 WFIKKN1 BIRC8 ZFYVE1 PLN PXK CST3 SERPINA3 TP53 OXA1L
ARRB2 PCSK1N SEMA4D COL7A1 TFPI2 LAMTOR5 PKMYT1 SERPINE2 DPEP1 PRDX3 AMOT SERPINB3 SH3RF2 SERPINC1 SPINK2 POR SERPINA12 SH3BP4 SSPOP RECK TMBIM6 LEF1 MASTL DLG3 SERPINB1
WFDC2 WDR81 PPP1R35 ANGPTL4 SPINT4 MT3 SFN FICD RRP1B PRKCZ CST9 SERPINB10 BIRC6 APLP2 TNFSF14 SERPINF1 SERPINA6 CSNK2A1 LXN APOA2 F11R SERPIND1 PTPA TIMP2 NOS1
BIRC5 PTPRN2 HGF AQP1 THBS1 ITIH5 SPINK6 GPI WNT9A SERPINB11 TFPI CSRNP3 SERPINB8 APOC3 TIMP1 R3HDML FETUB AMBP GRXCR1 DNAJB6 WFDC3 NCKAP1L IGBP1 TNFAIP8 TIPRL
LMTK3 WFIKKN2 AGT PPIF SERPINB7 CARD16 LEPR CD2BP2 SPOCD1 VEGFA CAST PLA2R1 HERPUD1 SERPINB2 SORT1 APP CST4 SERPINA1 RPS6KA3 APOA1 PI16 SERPINA5 COL28A1 SERPINB6 SERPINI1
SPINK8 CRY2 CSTA SYTL2 GPC3 MAPK7 INTS1 LCN1 DLG2 CST11 GNAT1 GAS6 A2M PPP1R36 FABP1 WFDC8 HRAS RFFL FZD10 DDX3X GZMA COL4A3 PAM16 CRYAB SPINK4
TMEM132D USP17L2 CHP1 RPS6KA1 SERPINA7 WFDC12 CARD17P ITIH2 UMODL1 FURIN CR1 TIMP3 PI3 GPX1 NEIL1 CCDC8 CST7 RASA4 CST6 CD27 SERPINB5 TGFB2 ABL1 UBN1 SERPINA10
PCDH11X VIL1 APOC1 DAB2IP WFDC10B SERPINA4 HPN SPINK14 TNF FNIP1 PTTG1 LRRK2 OPRPN GMIP KDM5A NGF SPINK7 MDM2 SFRP2 CPAMD8 PICALM RGS2 TMED2 PAK2 EGLN1
RAF1 SPINT1 IFI16 URI1 ZCCHC9 CRIM1 SERPINA9 NAIP CSTL1 IFI6 RENBP SRC ITIH6 SERPINB9 RNF34 BIRC3 SIAH2 SPINK1 AVP CD109 SPINT2 SERPINB13 ECM1 SERPINA11 CMYA5
FKBP1B MARF1 KLF4 ELFN2 PAX2 SPINT3 NLRC4 NOL3 USP14 PI15 RCC2 GPATCH2 SNCA PPP4R4 BICD1 AIP XIAP SPOCK1 FARP1 MYO1D ITIH4 PPP1R37 SH2D4A IL24 VTN
TRIAP1 ELFN1 TERF2 SORL1 TNNI3 ANOS1 CDKN2D TMEM225 SPRED1 BAG4 CD44 PCID2 ITIH1 LTF CST9L PARK7 NOS3 SPINK5 PCIF1 MICAL1 SERPING1 FKBP15 SERPINE3 IL6 RBM26
CST2 SERPINE1 ANXA1 CPEB2 AHSG SERPINF2 PROS1 NIFK MRTFA SPINK13 TLR9 SLPI KNL1 ARL2 WFDC10A WFDC5 ITIH3 BST2 PLIN5 UCHL5 MAP2K5 SFI1 PLAUR FKBP1A WNK1
TSKS PEBP1 HRG C3 CST1 BIRC2 SIRT1 PAPLN MMP9 C5 CRB2 IFIT1 SERPINI2 SPP2 SERPINH1 SERPINB12 CARD18 ELL CSTB KNG1 RIMBP2 SPINK9 ATP5IF1 PPP1R27 BCAS3
WFDC1 PRDX5 PTX3 PLXNB3 SH3RF1 PPP1R15A CST8 AKT1 SERPINB4 NLE1 CAMSAP3 SLC7A14 TIMP4 CNST BIRC7 ARFGEF1 ABCA7 SPOCK3 GCHFR RAG1 MPHOSPH10

Gene set: negative regulation of hydrolase activity
Any process that stops or reduces the rate of hydrolase activity, the catalysis of the hydrolysis of various bonds. (Gene Ontology, GO_0051346)
Link: http://amigo.geneontology.org/amigo/term/GO:0051346
